# PMC10273062-JCMM-27-1708-s001.xlsx-Sheet 1-BRCA AND CESC NOT UCEC NOT UCS NR4A2

Organism: Homo sapiens
Source: Enrichr library Rummagene transcription factors
Set type: gene sets mined from supplementary tables of open-access papers
Resource: https://rummagene.com/

Genes (44):
ADGRF4, ATP1A3, CAMK2N2, CHRNA9, CNIH2, CRYBA2, CXCL10, CXCL11, CXCL9, E2F8, EMX1, GABRA3, GABRQ, GJB2, H1-3, H4C1, H4C11, H4C12, H4C13, H4C14, H4C15, H4C16, H4C2, H4C3, H4C4,
H4C5, H4C6, H4C8, H4C9, ITPKA, MMP10, NGB, PAX7, PGLYRP4, PLAC1, PSAPL1, RDM1, SOX2, SYNGR3, SYNGR4, TCF24, TDO2, TFR2, TMEM270

Study: PMC10273062
